Gene set: positive regulation of exocytosis
Species: Homo sapiens
Database: Harmonizome dataset GO Biological Process Annotations 2015
Description: Any process that activates or increases the frequency, rate or extent of exocytosis. (Gene Ontology, GO_0045921)
Link: http://amigo.geneontology.org/amigo/term/GO:0045921
Set type: biological process

Genes (66):
PDCD6IP, RAB15, SDC4, LAMP1, VAMP8, VPS4A, RAB9A, PLCB1, RAB27B, RAB3D, FGG, SNF8, HGS, NCS1, CDK5R2, RAB3A, PLA2G6, UNC13B, PLB1, GAB2, CADPS2, FCER1G, SYT7, SYT1, AP1G1,
RAB2B, STAM, FCER1A, ATP6AP1, CACNA1G, CHMP2A, RAB7A, SDC1, CACNA1H, ZP4, NLGN1, STXBP5, SCAMP5, GLRA1, F2RL1, STX4, ADORA2B, DOC2B, ADORA3, VAMP7, VPS4B, SNX4, UNC13D, IL13, RAB5A,
SYT9, FGA, SYK, CLTRN, SDCBP, CDK5, STXBP1, CRHR1, STX1A, FGR, TSG101, RAB27A, MS4A2, SYTL4, FGB, ZP3
